Organism: Saccharomyces cerevisiae S288C
Source: Saccharomyces Genome Database phenotype annotations

Genes whose perturbation gives this phenotype (38):
- PHO80 (Pho80p): null, homozygous diploid, systematic mutation set PMID:24360837
- ARF1 (Arf family GTPase ARF1): null, homozygous diploid, systematic mutation set PMID:24360837
- VPS45 (Vps45p): null, homozygous diploid, systematic mutation set PMID:24360837
- TCO89 (Tco89p): null, heterozygous diploid, systematic mutation set PMID:24360837
- HUR1 (Hur1p): null, homozygous diploid, systematic mutation set PMID:24360837
- ECM38 (gamma-glutamyltransferase): null, heterozygous diploid, systematic mutation set PMID:24360837
- SCS2 (phosphatidylinositol-binding protein SCS2): null, homozygous diploid, systematic mutation set PMID:24360837
- AAD14 (putative aryl-alcohol dehydrogenase): null, heterozygous diploid, systematic mutation set PMID:24360837
- COG3 (Golgi transport complex subunit COG3): null, heterozygous diploid, systematic mutation set PMID:24360837
- APS3 (Aps3p): null, homozygous diploid, systematic mutation set PMID:24360837
- HRB1 (mRNA-binding protein): null, heterozygous diploid, systematic mutation set PMID:24360837
- KIN3 (serine/threonine protein kinase KIN3): null, heterozygous diploid, systematic mutation set PMID:24360837
- OSH3 (oxysterol-binding protein related protein OSH3): null, homozygous diploid, systematic mutation set PMID:24360837
- CDC20 (ubiquitin-protein transferase activating protein CDC20): null, heterozygous diploid, systematic mutation set PMID:24360837
- BST1 (Bst1p): null, homozygous diploid, systematic mutation set PMID:24360837
- CDC73 (Cdc73p): null, homozygous diploid, systematic mutation set PMID:24360837
- YPP1 (Ypp1p): null, heterozygous diploid, systematic mutation set PMID:24360837
- COQ11 (ubiquinone biosynthesis protein COQ11): null, heterozygous diploid, systematic mutation set PMID:24360837
- YIL067C (uncharacterized protein): null, homozygous diploid, systematic mutation set PMID:24360837
- VPS501 (sorting nexin family protein): null, heterozygous diploid, systematic mutation set PMID:24360837
- XDJ1 (Xdj1p): null, heterozygous diploid, systematic mutation set PMID:24360837
- MCM2 (MCM DNA helicase complex subunit MCM2): null, heterozygous diploid, systematic mutation set PMID:24360837
- APL5 (Apl5p): null, homozygous diploid, systematic mutation set PMID:24360837
- YER119C-A: null, homozygous diploid, systematic mutation set PMID:24360837
- CST6 (Cst6p): null, homozygous diploid, systematic mutation set PMID:24360837
- VRP1 (Vrp1p): null, homozygous diploid, systematic mutation set PMID:24360837
- LSM6 (U4/U6-U5 snRNP complex subunit LSM6): null, homozygous diploid, systematic mutation set PMID:24360837
- ASA1 (Asa1p): null, heterozygous diploid, systematic mutation set PMID:24360837
- RVS161 (amphiphysin-like protein RVS161): null, homozygous diploid, systematic mutation set PMID:24360837
- RSN1 (Rsn1p): null, heterozygous diploid, systematic mutation set PMID:24360837
- SAM4 (S-adenosylmethionine-homocysteine S-methyltransferase SAM4): null, heterozygous diploid, systematic mutation set PMID:24360837
- TOR1 (phosphatidylinositol kinase-related protein kinase TOR1): null, heterozygous diploid, systematic mutation set PMID:24360837; null, homozygous diploid, systematic mutation set PMID:24360837
- KOG1 (ubiquitin-binding TORC1 subunit KOG1): null, heterozygous diploid, systematic mutation set PMID:24360837
- ATG39 (Atg39p): null, heterozygous diploid, systematic mutation set PMID:24360837
- SEC4 (Rab family GTPase SEC4): null, heterozygous diploid, systematic mutation set PMID:24360837
- TOR2 (phosphatidylinositol kinase-related protein kinase TOR2): null, heterozygous diploid, systematic mutation set PMID:24360837
- PAT1 (deadenylation-dependent mRNA-decapping factor PAT1): null, heterozygous diploid, systematic mutation set PMID:24360837
- CKA2 (casein kinase 2 catalytic subunit CKA2): null, homozygous diploid, systematic mutation set PMID:24360837

Phenotype: resistance to chemicals: decreased (everolimus)
Parent terms: is a resistance to chemicals: decreased
